# G-protein activated inward rectifier potassium channel activity

Organism: Macaca mulatta
Source: Gene Ontology annotations
Aspect: molecular function
Evidence codes: IEA electronic annotation

Enables the transmembrane transfer of a potassium ion by an inwardly-rectifying voltage-gated channel, where the inward rectification is due to a voltage-dependent block of the channel pore by a G protein. An inwardly rectifying current-voltage relation is one where at any given driving force the inward flow of K+ ions exceeds the outward flow for the opposite driving force.

Genes annotated directly (4):
- KCNJ5 (potassium inwardly rectifying channel subfamily J member 5): enables, IEA | contributes to, IEA
- KCNJ3 (potassium inwardly rectifying channel subfamily J member 3): enables, IEA | contributes to, IEA
- KCNJ6 (potassium inwardly rectifying channel subfamily J member 6): enables, IEA
- KCNJ9 (potassium inwardly rectifying channel subfamily J member 9): enables, IEA | contributes to, IEA

Identifier: GO:0015467
Synonyms: G protein activated inward rectifier potassium channel activity; G protein enhanced inward rectifier potassium channel activity; G-protein enhanced inward rectifier potassium channel activity; G-protein-activated inward rectifier potassium channel activity; G-protein-enhanced inward rectifier potassium channel activity
Parent terms: is a inward rectifier potassium channel activity
